# Nkx2-5 (NK2 homeobox 5)

Organism: Mus musculus
Source: TransmiR v3, literature

Activated microRNAs (2):
- mmu-mir-143: PMID 19578358
- mmu-mir-145: PMID 19578358
